# HOXD13 (homeobox D13)

Organism: Homo sapiens
Source: ChEA3 tissue library, other lower GI
Content: genes co-expressed with the factor in samples of this tissue

Co-expressed genes (300):
MKX, PRNP, PCDHGB5, SLC7A11, ALDH1L2, PCDHGB7, XPOT, GAL3ST2, ZMAT3, SYPL2, ULBP2, SPMAP2L, ST6GALNAC4P1, PPM1AP1, SPOCD1, EDA2R, TIMP2, ASAP1, STS, F2R, GARS1, PCDHGA7, TGFBI, CDK2AP1, SCN8A,
DPY19L2P5, SPOCK1, ANTXR1, LOX, KIF26B, SCRN1, SCD, GOLGA7, WASF3, RP11-730A19.9, GPNMB, PCDHGA12, GABRA5, FBXL7, MTND4P14, MAGOH3P, OLFML2A, VAX2, PEAR1, LTBP2, HS3ST3A1, HTR1B, FADS1, STC2, EHD3,
TPM4, ASNS, ADRA1D, HOXD10, SPRED2, PCDHGA4, THBS2, RECK, TPP1, CALU, GDF1, PCDHGB1, VAT1L, PLBD2, SRPX2, KDELR3, TMEM185B, KCND2, CYP2F2P, TRAM2, BACE1, ARHGAP23, PCDHGB2, YWHAQP6, DUSP7,
SLC2A10, UBQLN2, FBLN5, AHRR, HCN2, KCNK2, SLC1A5, KIRREL1, RP11-310H4.6, FAM43A, NT5E, GORASP2, SERINC4, DKK3, TXNRD1, INSYN2B, AC004057.1, PXK, NXPH4, FGF7, FADS2, DRAM1, PCDHGA2, ACVR1, CLMP,
IRX2-DT, S1PR3, MAP1LC3B, PRRX1, BAG2, PCDHGA11, F2RL2, SLC6A9, RND3, ULBP3, NTF4, CALD1, MASP1, GPR176, NETO1, NID2, CGB7, SPIRE1, PCDHGA9, FRMD6, RP11-598P20.3, LPAR1, PRKCA, CTD-2224J9.8, EPAS1,
MMP2, MOSPD1, AC000078.5, RP5-878I13.2, TRIB3, LATS2, DSEL, SH3PXD2A, FAM171B, LOXL2, FMN2, OTULINL, GJA3, SLC41A1, FAM167A, SEPTIN11, AC008522.1, PCDHGA3, RNF182, KLHL29, MSANTD3, MMP14, MFAP4, PXDN, AXL,
LLNLR-271C9.1, CTD-2228K2.2, PLSCR4, PATL1, RAB23, ELSPBP1, GLI3, RAI14, RP5-1142J19.2, KCTD7, RP11-589M4.4, CDC42EP3, S100A5, C1orf198, ZNF281, MTMR2, FIGN, LPCAT2, SYT11, MPZL1, MINAR1, GLI2, AC012065.5, C14orf132, CDH13,
FHL2, PDGFC, MBNL2, COX7CP1, TEAD1, NR2F2, TBC1D3D, GBX2, RHBDD1, EXT1, ADAM9, PCDHA8, PDGFRB, MRAS, BDKRB2, PDCD1LG2, SETD7, PHTF2, LINC02693, RP11-100G15.7, AC090094.1, CD274, ARHGAP24, SHC3, UBE2V1,
CITED2, SPMIP4, KIF3C, CBS, TNFRSF19, TEX261, ALPK2, LAMA1, ARCN1, SLC16A2, DPYSL2, PDGFD, ITGA11, FNDC3A, AL034550.1, PDE7B, KCTD10, RAB3B, GPR137B, RP11-212D19.4, ASPH, UBAP2L, DLX2, BICC1, ETV5,
CUX1, RP11-111F5.2, MARCHF4, PCDHGA1, TFAP2C, DYRK3, RP11-566K19.5, FAP, GNA12, MAMLD1, VASN, RPS26P15, FAM180A, DOCK11, SERTAD2, CDK15, DGKI, AFAP1, RAB7A, LRCH2, STX2, SNAI2, LDLR, MMGT1, PRH1-PRR4,
WNT5A, PTGFRN, ZFP36L1, CEMIP, CREB3L2, DDR2, CTB-60B18.22, RP11-17P16.2, SYS1-DBNDD2, NID1, IKBIP, IRX2, BPGM, CD109, VCL, LRP12, EVC, FABP7P2, DNM1P34, CACNG7, CH17-472G23.1, RP11-72M10.4, IARS1, FOXL2NB, DIPK1A,
L1CAM, MBTPS2, MYO5A, GSK3B, TGFB1, METTL21C, RP11-195F19.29, RP11-339B21.8, HEG1, GLIS1, BNC1, TRBV12-4, SULF1, RP11-244H3.4, WNK1, CSMD2, CRTAP, CTA-253N17.1, VEGFC, HTR2B, TSLIG3A, SERINC3, TSHZ1, TMEM39A, SGCE
